Organism: Homo sapiens
Source: Harmonizome dataset Pathway Commons Protein-Protein Interactions
Set type: interacting protein
Association: protein-protein associations from low-throughput or high-throughput protein-protein interaction data
Measurement: association by data aggregation

Genes (70):
ANKRD28 RAN METTL1 FBXO6 TTLL12 RAB5IF PPP6R1 CACYBP DST PHLDA3 AGFG1 UBD ANKRD44 DOCK6 PLIN3 CFTR ANKRD52 EGFR MYC RANGAP1 EIF4A3 NXF1 CALU RASSF5 UBC
UBE2E1 SH3GL2 TPRKB TPD52L2 PRDX2 STK4 LRCH2 ARPC1B MOB1B KEAP1 LATS2 PLCD4 SAV1 PTPN14 UBE2E2 UBE3A RPL12 UBE2E3 ARF6 HNRNPH1 PPP6R2 LATS1 MOB2 NRF1 PTP4A3
AARS1 DR1 DDX5 PHB1 PPP6C STK3 DOCK8 TRAF2 MOB1A LRCH1 LRCH3 SRP9 AMOT HSF1 LPP PKM PDLIM5 MAP4K4 STK38L HNRNPD

Set: IPO11
importin 11. Importins, including IPO11, are a members of the karyopherin/importin-beta family of transport receptors (see KPNB1; 602738) that mediate nucleocytoplasmic transport of protein and RNA cargoes (Plafker and Macara, 2000 [PubMed 11032817]).[supplied by OMIM, Sep 2008] (NCBI Entrez Gene Database, 51194)
Link: http://www.ncbi.nlm.nih.gov/gene/51194
